Ibf1 (Insulator binding factor 1)
Drosophila melanogaster, ChIP-Atlas target genes

Method: ChIP-seq peaks within 1 kb of the transcription start site, averaged over public experiments; at most 1,000 genes are listed

Genes ranked by mean peak score (1000):
CG5674, Ogdh, ORY, N, Wdr62, HisRS, CG6470, Bx, Claspin, Rlip, EDTP, CG2082, Lk6, CG43737, Exn, unc-5, Mpcp2, CG43246, CG14903, spirit, CG12065, CG4293, Appl, IM18, Eglp1,
CG43209, CG10332, kuk, Keap1, p23, Oatp30B, mrj, CG7798, stmA, Fuca, CG11714, gny, CG45072, CG2321, CG2006, jagn, Roe1, Nadk1b, Or67b, Cyp40, mfr, Tsp66E, Abd-B, Cyp6a16, pk,
CG42662, CG42806, Rpn10, Dlg5, CG4970, CG8306, Np, fal, Sxl, Gp150, Pdp1, CG43072, SP, CG15279, alph, CG31041, CG10177, eIF4E6, CG1951, eIF4G2, CG33111, CG31928, unc-119, Cipc, ASPP,
CG17698, Letm1, Ir60b, mIF2, Arts, par-1, mei-W68, Tdg, Pur-alpha, Ugt316A1, Sfxn2, zip, uzip, Mbs, Diap1, CG45060, Zip99C, CG34133, rictor, Vav, TER94, alien, Try29F, CG18661, mtd,
dre4, for, 14-3-3zeta, CG11815, acs, bam, Smg5, Ance, CG42560, CG42559, Prip, Boot, Galphas, CG14762, nuf, nan, chn, CG1927, Actn3, pan, Rab26, Pc, bun, CG15536, CG2162,
CG12986, spd-2, Apl, spen, CG43844, DIP-iota, CG34345, Paip2, Su(fu), CG31347, Arp1, l(2)09851, Pvr, CG43448, Act42A, Gdap2, pzg, CG12974, CG33626, CG30050, pippin, CG43678, Syb, CG14966, Esyt2,
Cftr, Acsl, lobo, Snp, CG13501, vls, bwa, CG42680, CG6429, CG6421, PRAS40, Nedd8, cindr, Mcm7, CG14186, jet, Jon25Biii, Cul1, CG12159, mld, sp3, jigr1, CG4502, CG1607, CG7518,
CG44194, CG17327, Sgs3, pall, CG32196, prage, CG34054, mRpL40, Pgi, Fas3, Pen, Eh, Adar, Chmp1, nrv2, CG2493, cib, IFT52, COX5B, CG7011, mthl9, CG9628, UQCR-Q, tkv, Rsbp15,
CG4860, nemy, esn, lin, Mtp, ana, CG13912, Fer3, MFS3, scramb1, mew, cpo, CG15742, Lnk, CG3009, CG10011, Obp56b, CG4269, cnc, CG11030, l(1)G0004, jb, CG17544, CG33272, Myd88,
CG9988, puc, Teh1, CG2924, ref(2)P, Ibf2, Ibf1, Tim17b1, ome, Trpm, Spn28Db, Ehbp1, CG9068, CG7755, CG14321, CycT, RabGGTa, CAHbeta, CG31689, maca, Reph, Taf1, Smg6, CG13896, mRpL34,
Dg, Orai, Vrp1, CG16736, Arms, mts, Rack1, InR, Rca1, Ugt36F1, GramD1B, CG15517, CG15025, raw, Tgi, Abp1, SPoCk, Septin1, comt, side-II, CG13086, alpha-Man-IIb, Acyp, Hers, CG4839,
NijB, Atox1, CG8197, nwk, Use1, raskol, spz6, Opa1, betaCOP, blot, Mettl3, KrT95D, mib1, Men-b, CG6051, MCU, Acsf2, Gnf1, CG15544, RpS15, CG4927, CG8635, tacc, atms, CG2225,
CG1648, CG17230, dnt, CG11608, Agpat4, CG1239, ush, GlcT, CG2921, Drs, DNAlig3, cu, Sin3A, Amph, Pde11, CG9171, modSP, CG18577, lost, MED14, RpL36A, Megf8, Socs36E, CG34033, inc,
CG13949, CG6244, CG13445, CG5758, grh, SmE, CG34132, gammaSnap2, Ziz, Obp28a, CG9853, CG43693, RtcB, CG6602, THADA, Tsp96F, SppL, spir, Drp1, CG30428, pyd, CG9399, CG11983, CG32195, sdt,
CG43121, nxf4, Irk3, CG14635, CG6465, psq, CG7707, Afg3l2, CG3335, mdy, GstD11, Pkn, Indy, yki, Gpat4, CG17681, CG33465, Npc2b, CG33307, nolo, LanB2, baf, Sarm, smash, Sgt1,
CG31816, klar, CG14795, dpr18, CG12395, Tpst, CG46311, c11.1, DPCoAC, CG5180, Atf-2, Mgstl, primo-2, primo-1, Argp, CG10035, Marcal1, Jon25Bi, Gbeta76C, CG8765, CG9500, ap, CG42268, CG6966, ec,
CG34435, COX7AL2, Cyp4e2, JYalpha, ppk16, ppk11, AGO2, uri, CLIP-190, CG5346, D1, HnRNP-K, CG13306, CG42534, dnc, Ubc6, Dyb, DUBAI, Yod1, CG15213, Syn2, Duba, CG4390, CG12581, PAN2,
AIMP1, RpS4, nod, SdhC, wus, CG5973, RpS9, CG33703, Tm1, Pgant1, melt, fipi, CG3294, Arl8, CG2017, CG30288, CG10494, Pino, Lrch, kug, CG7367, CG13170, Cpr47Ea, CG42833, Tmem18,
Prx2, ND-15, CG32812, mRpS11, Tlk, Ns1, CG43658, sgll, waw, bbx, alpha-Man-Ia, CG2909, CG33958, CG4049, CG3253, CG5902, CG13603, CG2993, CG5577, bbg, Trx2, CG42832, Aps, pdgy, sced,
geminin, CG17562, CG12783, CG10340, CG11523, CG30286, sktl, Csp, CG12617, Ptp52F, Lis-1, Eip75B, Tbc1d15-17, CG11617, Fas1, BNIP3, Nmdar1, CG9380, CG43845, CG34355, Oat, CheB93a, CycE, Hn, CG5065,
jumu, Sox102F, CG13284, LTV1, Rubicon, tey, Cnx99A, Lk, CG34039, CG14621, Dsp1, cos, Dhx15, Tis11, yrt, CG31021, CG2246, egr, Eo, Top2, CG10026, cerv, CG7872, bark, GstE11,
ics, Lim1, Lmpt, CG18343, Ing3, Cpr67Fa2, Drgx, tow, CG33299, Ufd1, NaPi-III, l(2)k05911, fs(1)h, mthl10, Atpalpha, Spn, MtnA, CG8500, fj, ced-6, EndoB, Camta, CG9098, aqz, hpo,
CG15120, Sar1, Nhe2, CG46307, Argk2, CG1354, Shmt, CG3726, shot, Targ2, PhKgamma, nej, robo1, Hacl, CG9902, lectin-28C, CG32264, RhoGAP100F, FeCH, Svil, sub, CG10931, Acsx1L, lace, Rala,
CG7460, CG12054, TM4SF, bel, mei-S332, Cln3, CG31909, Cda5, stai, Galphai, Targ1, CG10512, CG7987, CG44094, chinmo, Nhe3, CG6293, DhpD, CG12828, CG42514, Itpr, alphaKap4, CG34458, CG9030, jp,
CG11050, Acsx1R, Acsx2, Sur-8, Sos, CG16888, Fim, Sap-r, hbs, Asator, wgn, CG30103, eag, RyR, Camp, FASN1, CG13917, st, CG46398, Tmtc1, kmr, ATPsynC, CG2063, Gr39a, CG10600,
tud, ro, T48, dbr, Hnf4, CG5767, CG34005, pdm3, capu, CG4822, shn, Prosap, NSD, BOD1, LpR2, GCS2alpha, CG9304, CG5790, Abl, Jheh2, CG42354, Dif, Vps45, CG9393, bug,
Diap2, dco, twit, CG43155, sut3, Sfp84E, CG31523, SP1173, ari-1, CG43229, CG34279, CG5273, ZC3H3, Pus7, CG5445, tau, CG18528, CG10232, Eaf, Tpi, Spn77Bb, Imp, shg, cpa, CG13045,
Oda, CG5001, Mfe2, CG2059, CG1677, CG6885, CrebB, CG31279, CG10936, jing, IRSp53, CG14143, sNPF, clu, CG8441, CG2812, Dyrk2, nrv1, mub, CG5043, Or59a, CG32267, CG14971, RpS11, CG7530,
UK114, fdl, bol, asrij, YME1L, Oseg5, arr, ovo, pico, sac, egl, CG8677, Atg18b, bcd, CG33270, CG14535, CG9044, GstE10, GstE1, galectin, Ulp1, ich, bip1, RpL7, Ripalpha,
Zip89B, Tak1, CG4622, CG3777, Lrr47, Fatp1, r, Nemp, vari, CG8173, mms4, Nop10, CG9328, CG6040, CD98hc, Tgt, CG5126, CG6154, Ald1, tsr, sei, SREBP, Gyc76C, CG42637, RpS3,
CG13430, BORCS7, Mp, CG42747, Sbp2, CG7194, Ccdc114, SmD3, CG42495, CG4199, dsx, CG31223, Adss, CG13560, CG13707, CG3358, numb, CG33502, CG32857, CG32500, TTLL4B, Rtca, Gclc, CG1575, rno,
mri, pcx, Chsy, RpL22, CG33177, Panx, CG9485, CG9667, CG33627, Nup205, csw, CG13454, CG7692, Nost, CG7509, Sirup, CG7227, foxo, CG6106, fs(1)M3, CG9331, CG10939, Nrd1, CG1847, mtSSB,
SiaT, CG5877, tw, spn-A, Rpp14b, Rpp14a, CG7950, CG5160, CG11828, RpS23, CG14196, Gs1, milt, Gmap, Hacd2, CG3847, CG33725, CG10663, rho-6, osy, CG10984, Glo1, Cap-G, CG13326, Vha68-2,
kay, CG32301, kis, Egfr, CG15531, CG13297, yem, Ctl2, kn, CG42353, crp, RpS28a, Mgat2, Axn, CG33093, CG13893, l(2)gl, CG42788, CG46388, Reg-2, CG9436, kon, eg, Rim2, pkaap,
Stoml2, Orcokinin, CG31522, Rgl, P5cr-2, CG5823, Xport-B, Xport-A, RpS28-like, GstD1, CG10222, mam, tsh, RpS21, CG3104, CG32036, cno, Ptth, Pph13, CG31337, Eip63E, CG2790, CG12851, Pka-C3, ova,
eEF1delta, CG7120, plum, CG6023, CG18808, CG33144, CG30022, CG9920, Rsph3, Proc-R, Cdk4, l(2)SH0834, Cdk5alpha, ftz-f1, tou, Pomp, CG14618, CG30076, cuff, CG13185, CG4496, CG14990, E23, CG34280, Nedd4,
CG18063, CG30289, SNF4Agamma, Capr, CG42663, ave, Rpn6, RapGAP1, Oatp74D, CG6333, Hsc70-3, Pdk1, Gale, Top1, CG9815, Gug, Mmp2, pyr, Uba1, UQCR-C2, Pka-R2, CG12128, CG7029, Mob2, CG14304,
RpS2, CG3609, CG15390, CG4174, CG13380, CG5568, Mapmodulin, CheB38c, CG14893, fzr2, trbd, dmt, Pfdn4, Unc-115a, Pp2B-14D, bnl, Plp, CG45084, BicC, Gnpnat, Scp1, CG14718, gw, Art4, lark,
eco, alt, CG7655, beat-IIIc, pes, CG32816, HP5, Evi5, hoip, Pka-C1, Tbce, tzn, CG3698, dlp, RecQ5, Bmcp, mRpL13, CG10602, Obp99b, CG7408, lsn, Klc, scaf, CG31637, wnd,
Ptpmeg2, CG18135, rumi, Usp12-46, CG6983, Pde6, CG30377, cic, Trpml, CG42638, Eip74EF, CG13192, Gnpat, CG5112, CG42340, CG3918, Gdi, CG33298, PNPase, Gprk2, Jhbp4, CG9896, Tsc1, GatB, Tmhs
